INSR (Homo sapiens): relations recorded in MSigDB transcription factor motif sets

INSR has its expression controlled by ESRRA; FOXF2; FOXO4; HNF4A; NR2F2; NR6A1; PITX2; PPARA; REPIN1; SF1; SP1; TFAP4.